Organism: Homo sapiens
Source: Enrichr library Azimuth 2023
Set type: marker genes of a cell type
Resource: https://azimuth.hubmapconsortium.org/

Genes (9):
PTPRC RPL32 ARHGDIB HLA-B RPLP2 RPS8 RPS12 ETS1 PFN1

Gene set: Fetal Development-L2-Pancreas-Lymphoid Cells
